GO term: fatty acid catabolic process
Species: Macaca mulatta
Database: Gene Ontology annotations
Description: The chemical reactions and pathways resulting in the breakdown of a fatty acid, any of the aliphatic monocarboxylic acids that can be liberated by hydrolysis from naturally occurring fats and oils. Fatty acids are predominantly straight-chain acids of 4 to 24 carbon atoms, which may be saturated or unsaturated; branched fatty acids and hydroxy fatty acids also occur, and very long chain acids of over 30 carbons are found in waxes.
Identifier: GO:0009062
Synonyms: fatty acid breakdown; fatty acid catabolism; fatty acid degradation
Parent terms: is a fatty acid metabolic process; is a lipid catabolic process; is a monocarboxylic acid catabolic process
Child terms with annotated genes: fatty acid alpha-oxidation (4); fatty acid beta-oxidation (46); short-chain fatty acid catabolic process (2); long-chain fatty acid catabolic process (5); very long-chain fatty acid catabolic process (5); medium-chain fatty acid catabolic process (4)
Aspect: biological process
Evidence codes: IBA biological aspect of ancestor; IEA electronic annotation

Genes annotated directly: involved in, IBA (6):
ACOT7, ACOT8, LOC708660, LPIN1, LPIN2, LPIN3

Genes annotated directly: involved in, IEA (5):
- ACOX1 (acyl-CoA oxidase 1)
- DECR2 (2,4-dienoyl-CoA reductase 2)
- ACAD11 (acyl-CoA dehydrogenase family member 11)
- ACAD10 (acyl-CoA dehydrogenase family member 10)
- PCCB (propionyl-CoA carboxylase subunit beta)

Further genes annotated to more specific terms (54):
- ACOX2 (acyl-CoA oxidase 2)
- SLC27A2 (solute carrier family 27 member 2)
- ABCD3 (ATP binding cassette subfamily D member 3)
- ACOX3 (acyl-CoA oxidase 3, pristanoyl)
- SLC25A17 (solute carrier family 25 member 17)
- LOC699486 (liver carboxylesterase 1)
- CPT1C (carnitine palmitoyltransferase 1C)
- CYP4F11 (cytochrome P450 family 4 subfamily F member 11)
- CPT2 (carnitine palmitoyltransferase 2)
- PEX2 (peroxisomal biogenesis factor 2)
- ABCD1 (ATP binding cassette subfamily D member 1)
- ECI1 (enoyl-CoA delta isomerase 1)
- GCDH (glutaryl-CoA dehydrogenase)
- DECR1 (2,4-dienoyl-CoA reductase 1)
- HNRNPL (heterogeneous nuclear ribonucleoprotein L)
- PHYH (phytanoyl-CoA 2-hydroxylase)
- ABHD2 (abhydrolase domain containing 2, acylglycerol lipase)
- ACADS (acyl-CoA dehydrogenase short chain)
- ACAA1 (acetyl-CoA acyltransferase 1)
- PPARD (peroxisome proliferator activated receptor delta)
- ABHD3 (abhydrolase domain containing 3, phospholipase)
- CPT1A (carnitine palmitoyltransferase 1A)
- HADHA (hydroxyacyl-CoA dehydrogenase trifunctional multienzyme complex subunit alpha)
- ABCD2 (ATP binding cassette subfamily D member 2)
- BDH2 (3-hydroxybutyrate dehydrogenase 2)
- AUH (AU RNA binding methylglutaconyl-CoA hydratase)
- ECHS1 (enoyl-CoA hydratase, short chain 1)
- ECHDC2 (enoyl-CoA hydratase domain containing 2)
- HSD17B10 (hydroxysteroid 17-beta dehydrogenase 10)
- ABCD4 (ATP binding cassette subfamily D member 4)
- HSD17B4 (hydroxysteroid 17-beta dehydrogenase 4)
- ADTRP (androgen dependent TFPI regulating protein)
- ETFA (electron transfer flavoprotein subunit alpha)
- HACL1 (2-hydroxyacyl-CoA lyase 1)
- CPT1B (carnitine palmitoyltransferase 1B)
- HADH (hydroxyacyl-CoA dehydrogenase)
- HADHB (hydroxyacyl-CoA dehydrogenase trifunctional multienzyme complex subunit beta)
- EHHADH (enoyl-CoA hydratase and 3-hydroxyacyl CoA dehydrogenase)
- ACADL (acyl-CoA dehydrogenase long chain)
- ABHD1 (abhydrolase domain containing 1)
- ETFDH (electron transfer flavoprotein dehydrogenase)
- CROT (carnitine O-octanoyltransferase)
- ECH1 (enoyl-CoA hydratase 1)
- F7CFF5
- HAO1 (hydroxyacid oxidase 1)
- ECI2 (enoyl-CoA delta isomerase 2)
- AIG1 (androgen induced 1)
- ETFB (electron transfer flavoprotein subunit beta)
- ADIPOQ (adiponectin, C1Q and collagen domain containing)
- ECHDC1 (ethylmalonyl-CoA decarboxylase 1)
- CRAT (carnitine O-acetyltransferase)
- ACADM (acyl-CoA dehydrogenase medium chain)
- ACADVL (acyl-CoA dehydrogenase very long chain)
- ACAA2 (acetyl-CoA acyltransferase 2)
